Organism: Homo sapiens
Source: ChEA3 tissue library, cervix
Content: genes co-expressed with the factor in samples of this tissue

Co-expressed genes (300):
ZNF239 TAMM41 SETD6 PDCD2 ANAPC5 SMCO1 DDX31 ATG16L1 CPSF6 YY2 ACAD8 POLR1B ZNF248 OTUD3 METTL3 CIAO1 CNTNAP4 ZNF16 RCOR3 SRSF2 SLC10A5 DMAP1 SPIN3 WDR35 DCAF1
RRAGB TOE1 FBXO17 NOP2 TRIM27 TAF5 RP11-114F3.5 NSMCE4A SPIN2B SCML2 PHB1P9 SCO1 EWSR1 XPO5 SFPQ ZNF300 ZSCAN9 ZNF740 CREBZF KIAA0753 DCAF8 FNBP4 TAS2R14 CNTF PTCD3
IL17RB GBA2 UBE2G2 NFXL1 PJVK GNL3 MKS1 ZSCAN29 SLC25A36 SART3 TCERG1 SRSF1 REV1 BCL6B ZNF77 HNRNPH1 PPRC1 DDX42 EIF2B4 COG1 SEMA6D PRPF38B TARBP1 SUPV3L1 BTAF1
MRPS5 ICE1 CLK2 ERCC3 TSR1 CDC25A TEX56P ZNF621 RP11-175P13.3 KCNG3 NFRKB AHCTF1 MSANTD2 HEATR1 NUDT13 FAN1 MLH3 NR2C2 ZKSCAN8 DPH7 ACKR4 MTRR IL11RA ZNF324B TRIT1
WDR33 USP42 CDCA7 CH17-258A22.4 DDX20 HSPA8P19 PIP4P1 TAS2R15P WDR11 DHX15 MCIDAS POGK CPSF7 CTC-455F18.3 ACOT8 ZNF507 ATR EIF2B1 MSL1 PRPF39 LSG1 ZNF74 CCAR1 ELAC2 GLT8D1
ZNF195 RABEP1 POFUT3 PDCD11 ISCU PEX5 YBX3 ZBTB37 PARP6 HNRNPA1P59 FAM76B METAP1D NEU3 RAF1 CCT6A2P ZNF696 IQCB1 TMCO6 ZNF398 AC064850.4 ANAPC1 FBXO9 ZXDA TMEM131L FAM219B
QRICH1 AC005363.9 ASB14 TAF1D ANKRD39 ZIC5 CAMKMT B3GALNT2 PABPC4 OR7E162P AC004967.7 PTCD2 TAS2R31 LARS2 PRTG RP11-573D15.1 AMER1 NIPA1 MPDZ SFMBT1 APBB3 TAS2R50 MSTO1 COG2 AMIGO1
KNTC1 ZKSCAN4 ZDBF2 ZNF767P SYBU TAS2R19 SLC7A6 XBP1 CEP85 KIF22 KANSL2 SREK1 MARS2 ZNF641 SLC30A10 MARCHF6 ACTR5 CSGALNACT1 MMS19 SACS HARS2 CCDC14 NAA25 PMS2P3 VPS13A
SRSF10 PSEN2 RP11-30L15.4 ZSCAN21 PAN2 MRRF NFYAP1 SFSWAP ALG10B RPL18P13 CRYZP1 SHTN1 TRAF5 TIA1 RSAD1 WDR75 SLC46A1 CEP295 NR2C1 ZNF263 DRG2 OVGP1 EIF4A2 LRIG3 DDX17
RBM39 PTPN4 CSRNP2 TTC14 CTPS1 CCT6A3P TSEN2 PACRGL DMD INTS4 EXOG PLEKHA8 LRPPRC USP21 CTAGE7P ZBTB40 ZNF623 DCAF13P3 SETD2 WDR3 SRD5A1 HEATR6 HSBP1L1 RP3-468K18.6 INVS
DUTP6 KLHDC2 GPR37 ACAD9 WDR19 RP11-578F21.1 RRP1B GEMIN5 CTA-246H3.11 RBM12B DDX56 TATDN2P2 ARHGAP21 VWDE YARS2 MDN1 ATXN7L2 TUT4 UBA5 SUGP2 RMP64 ZNF572 HSP90B2P ACIN1 TLL1
TXNRD3 LOXL3 HIRA MPP3 SCML1 ZNF251 UBP1 PIP5K1P1 MAT2A NOL8 FAAH2 TAS2R20 ME3 TMEM253 SFXN4 ATAT1 XPOT USH2A POLQ TRMU CCNL2 RYKP1 PRMT7 LYG1 DDX39B

Transcription factor: ZNF202 (zinc finger protein 202)
